Organism: Bos taurus
Source: Gene Ontology annotations
Aspect: biological process
Evidence codes: IEA electronic annotation

Genes annotated directly (1):
- MEGF8 (multiple EGF like domains 8): involved in, IEA

Further genes annotated to more specific terms (1):
- CRB2 (crumbs cell polarity complex component 2)

GO term: cell migration involved in gastrulation
The migration of individual cells within the blastocyst to help establish the multi-layered body plan of the organism (gastrulation). For example, the migration of cells from the surface to the interior of the embryo (ingression).
Identifier: GO:0042074
Parent terms: is a ameboidal-type cell migration; part of gastrulation
Child terms with annotated genes: ingression involved in gastrulation with mouth forming second (1)
